Organism: Rattus norvegicus
Source: Rat Genome Database disease ontology annotations
Evidence codes: ISO sequence orthology

Genes annotated directly (1):
- Zfhx3 (zinc finger homeobox 3): ISO from CTD; ISO from ClinVar; ISO from OMIM

Disease: Familial Atrial Fibrillation 8
Identifier: DOID:9004762
Synonyms: ATFB8
Parent terms: is a familial atrial fibrillation
